# Lnc-NA

Organism: Homo sapiens
Source: LncTarD

Positively regulated targets (1):
- NR4A1 (nuclear receptor subfamily 4 group A member 1): Endometrial cancer, interact with protein, cell proliferation(-);cell metastasis(-);cell invasion(-);apoptosis process(+); PMID 31050196
